GO term: tRNA aminoacylation
Species: Arabidopsis thaliana
Database: Gene Ontology annotations
Description: The chemical reactions and pathways by which the various amino acids become bonded to their corresponding tRNAs. The most common route for synthesis of aminoacyl tRNA is by the formation of an ester bond between the 3'-hydroxyl group of the most 3' adenosine of the tRNA and the alpha carboxylic acid group of an amino acid, usually catalyzed by the cognate aminoacyl-tRNA ligase. A given aminoacyl-tRNA ligase aminoacylates all species of an isoaccepting group of tRNA molecules.
Identifier: GO:0043039
Synonyms: aminoacyl-tRNA biosynthesis; aminoacyl-tRNA biosynthetic process; tRNA charging
Parent terms: is a tRNA metabolic process; is a amino acid activation
Child terms with annotated genes: tRNA aminoacylation for protein translation (57); glutaminyl-tRNAGln biosynthesis via transamidation (3)
Aspect: biological process
Evidence codes: IEA electronic annotation

Genes annotated directly: involved in, IEA (10):
ALATS, AT3G16565, AT3G58140, AT4G39280, AT5G26710, AT5G26830, EMB1030, EMB2761, ERS, OVA9

Further genes annotated to more specific terms (50):
AT3G23145, EMB2768, SYCO ARATH, AT4G31180, AT3G56300, AT3G62120, AT3G25660, AT1G09620, OVA1, SYNC1, ATKRS-1, AT4G13780, GATB, AT3G30770, AT1G28350, AT1G27160, TWN2, AT1G72550, AT1G66530, OVA5, AT4G26870, emb1027, AT1G29880, EMB2247, AT5G38830,
AT5G19720, AT3G04600, SYNC3, AT2G33840, AT1G68420, SRS, AT1G17960, AT3G02760, NS1, AT5G27470, AT1G18130, EDD1, AT1G29870, AT4G33760, AT4G10320, AT4G32915, HRS1, AT5G03406, NS2, AT5G10880, OVA4, OVA2, OVA6, EMB2369, AT3G30805
